Disease: hypotrichosis 1
Species: Homo sapiens
Database: GenCC gene-disease validity submissions
Identifier: MONDO:0011549

Genes (1):
- APCDD1 (APC down-regulated 1): strong (autosomal dominant, Labcorp Genetics (formerly Invitae)) PMID:20393562 PMID:22512811; limited (autosomal dominant, G2P) PMID:20393562; strong (autosomal dominant, PanelApp Australia) PMID:22512811
